TRA2A K562
Homo sapiens, ENCODE eCLIP, as collected in the RBP Gene Set Collection v1.0

Content: genes whose RNA carries reproducible eCLIP peaks of the protein in the named cell line

Bound RNAs (546):
AAMP, AARS1, AATF, ABCF1, ACBD3, ACIN1, ACSM3, AFDN, AHCTF1, AHI1, AHNAK, AKAP17A, AKAP8L, AKAP9, ANKHD1, ANKHD1-EIF4EBP3, ANKRD11, ANKRD17, ANLN, ANP32A, ANP32B, ANP32E, AP3D1, APLP2, ARGLU1,
ARID4B, ARIH2, ARPC4-TTLL3, ASXL1, ATAD2, ATAD2B, ATP6V1G2-DDX39B, ATRX, BAZ1B, BAZ2A, BCCIP, BCL2L2-PABPN1, BCLAF1, BDP1, BMS1, BMS1P20, BOD1L1, BPTF, BRD2, BRD3, BRD4, BRD8, BRD9, BRF1, BTAF1,
BUB1B, C19orf48P, CACNA2D4, CALCOCO2, CANX, CARS1, CASC3, CAST, CBFA2T3, CBX4, CCAR1, CCDC12, CCDC136, CCDC200, CCDC66, CCDC82, CCNL1, CCNL2, CDC42SE1, CDC5L, CDC73, CDCA8, CDK11A, CDK11B, CDK5RAP2,
CENPF, CEP152, CEP85, CFAP298, CFAP298-TCP10L, CFDP1, CHAF1A, CHD1, CHD2, CHD3, CHD4, CHD6, CHD8, CIRSR, CIZ1, CLASRP, CLINT1, CLIP1, CLSPN, CNTRL, CREBRF, CSPP1, CTR9, CWC22, CWC25,
CXXC1, DAXX, DCAF6, DCAF8, DDIT3, DDX10, DDX23, DDX39A, DDX39B, DDX41, DDX46, DDX5, DDX55, DEK, DGCR8, DHX16, DKC1, DNAJC2, DNAJC21, DNAJC25, DNAJC25-GNG10, DNM2, DNMT1, DNTTIP2, DOT1L,
DYNC1I2, DYNC1LI2, DYNC2I1, EHMT2, EIF2B4, EIF2S2, EIF3A, EIF3C, EIF3D, EIF3J, EIF4A2, EIF4G1, EIF5, EIF5B, EPB41L2, EPIC1, ERICH1, ESF1, EZH2, EZR, FAM114A1, FAM177A1, FAM50A, FANCI, FASN,
FBXL13, FBXW7, FKBP15, FMC1-LUC7L2, FNBP4, FRG1, GAS5, GCC2, GET1-SH3BGR, GGA1, GGA3, GIGYF1, GIGYF2, GLYR1, GNL2, GNL3, GOLGA2, GOLGA3, GOLGA4, GOLGB1, GOLIM4, GOLPH3L, GON4L, GPATCH8, GTF2F1,
GTPBP4, H1-2, H1-4, H2BC15, HBP1, HDAC2, HDGFL2, HDLBP, HEMGN, HERC1, HIVEP1, HMG20B, HMGB1, HMGB2, HMGN5, HMGXB4, HNRNPD, HNRNPM, HNRNPR, HNRNPU, HP1BP3, HSP90AA1, HSP90AB1, HSP90AB2P, HSP90B1,
HSPA5, HSPA9, HTATSF1, IK, INCENP, ISYNA1, IVNS1ABP, IWS1, JARID2, JUN, KAT6B, KCNJ15, KCNMB3, KDM1A, KDM5A, KIF16B, KIF20B, KIF21A, KIF2C, KLHDC4, KMT2A, KMT2B, KMT2C, KMT2E, KMT5A,
KNOP1, KRI1, KTN1, LARP1, LARP7, LARS1, LAS1L, LENG8, LINC01606, LONP1, LRIF1, LRRFIP1P1, LRRFIP2, LTV1, LUC7L, LUC7L2, LUC7L3, LYAR, MACF1, MACO1, MALAT1, MAP1B, MAP4K4, MATR3, MCM3,
MCM3AP, MDC1, MDN1, MEGF6, METAP2, MIA3, MICALL2, MIER1, MIR6866, MKI67, MLEC, MORF4L2, MPHOSPH10, MPHOSPH8, MRE11, MRPS5, MSN, MYH10, MYH9, MYO1D, MYO6, MYO9B, NAA15, NAP1L1, NAP1L4,
NARS1, NASP, NBPF15, NCBP3, NCOR1, NCOR2, NEMF, NKAP, NKTR, NMT1, NMU, NOLC1, NOM1, NONO, NOP56, NOP58, NRDC, NSD2, NSRP1, NUCB1, NUCB2, NUCKS1, NUCLEOLIN, NUDCD3, NUF2,
NUMA1, NUSAP1, NVL, ODF2, OFD1, OGA, OGDH, OTUD6B, PABPN1, PAFAH1B1, PARP1, PATL1, PAXBP1, PCM1, PCNT, PDAP1, PDPR2P, PEDS1-UBE2V1, PELP1, PGGHG, PHF14, PHIP, PIEZO1, PLEKHB2, PNISR,
PNN, POLR3GL, POTEE, PPIG, PPIL4, PPM1G, PPME1, PPP1R12A, PPP1R15A, PPP4R2, PPP4R3A, PRC1, PRDM2, PRKRIP1, PRP4K, PRPF38B, PRPF40A, PRPF8, PRRC2A, PRRC2C, PSIP1, PSMA4, PSME1, PSME3IP1, PSPC1,
PTMA, PTMS, PUM2, PVT1, QKI, RAB11FIP1, RABL6, RAD21, RAD50, RALBP1, RANGAP1, RB1CC1, RBBP5, RBBP6, RBM12B, RBM25, RBM27, RBM28, RBM33, RBM39, RBM6, RBMX2, RC3H2, RDX, RERE,
RIF1, RNF168, RNF213, RPL14, RPL17, RPL17-C18orf32, RPL23A, RPL5, RPS6KC1, RSF1, RSKR, RSL1D1, RSRC2, RSRP1, RTF1, RTN4, SAFB, SAFB2, SARNP, SART3, SCAF4, SEC31A, SEC62, SEC63, SEPTIN11,
SEPTIN6, SERBP1, SET, SETD2, SETD5, SF1, SF3B2, SFPQ, SH3BGR, SLC39A7, SLC6A8, SLK, SLTM, SLU7, SMARCA4, SMARCC1, SMARCC2, SMC1A, SMC3, SMCHD1, SNHG1, SNHG29, SNORD117, SNORD118, SNORD19C,
SNORD2, SNORD20, SNORD28, SNORD3B-1, SNORD42A, SNORD58B, SNORD63, SNORD70, SNORD70B, SNORD88A, SNORD90, SNORD91A, SNORD92, SNRNP200, SNRNP48, SNRPD1, SON, SPAG5, SPAG9, SPEN, SPG7, SREK1, SRP72, SRPK1, SRPK2,
SRRM1, SRRM2, SRRT, SRSF11, SRSF4, SSB, SSRP1, STK11, STMN1, STX2, SUDS3, SUPT5H, SUPT6H, SYF2, TAF1, TAF13, TAF1D, TAF7, TARS1, TCEA1, TCEAL9, TCERG1, TCF25, TCOF1, THAP9-AS1,
THOC1, THOC2, THRAP3, TMEM107, TMEM165, TNNT1, TNPO2, TOP1, TOP2A, TPD52L1, TPM2, TPR, TPX2, TRA2A, TRA2B, TRIM25, TRIM4, TRIM44, TRIM52, TSR1, TTC3, TTF2, TTLL3, TUT4, TUT7,
U2, U2SURP, UBAC1, UBC, UBE2Q2, UBE2Q2P1, UBE2Q2P2, UBE2V1, UBE3A, UBN1, UBN2, UBR4, UBTF, UBXN1, UBXN4, UFD1, UPF2, UPF3A, UPF3B, USP34, USP48, USP8, VIRMA, WDR43, WDR70,
XIST, YTHDC1, ZC3H15, ZCCHC17, ZCCHC8, ZCRB1, ZEB2, ZFC3H1, ZFP91, ZFP91-CNTF, ZFR, ZHX1, ZHX1-C8orf76, ZMYND8, ZNF326, ZNF536, ZNF638, ZNF652, ZNHIT6, ZRANB2, ZRSR2
